protein carboxyl O-methyltransferase activity
Mus musculus, Gene Ontology annotations

Catalysis of the transfer of a methyl group to a carboxyl group on a protein.

Identifier: GO:0051998
Synonyms: protein carboxyl methyltransferase activity
Parent terms: is a protein methyltransferase activity; is a carboxyl-O-methyltransferase activity
Child terms with annotated genes: protein C-terminal carboxyl O-methyltransferase activity (3); protein-L-isoaspartate (D-aspartate) O-methyltransferase activity (3); protein-glutamate O-methyltransferase activity (1)
Aspect: molecular function
Evidence codes: IEA electronic annotation; ISO sequence orthology; ISS sequence or structural similarity

Genes annotated directly (1):
- Dcph1 (damage control phosphatase 1): enables, ISS; IEA; ISO

Further genes annotated to more specific terms (6):
- Icmt (isoprenylcysteine carboxyl methyltransferase)
- Lcmt1 (leucine carboxyl methyltransferase 1)
- Lcmt2 (leucine carboxyl methyltransferase 2)
- Pcmt1 (protein-L-isoaspartate (D-aspartate) O-methyltransferase 1)
- Pcmtd1 (protein-L-isoaspartate (D-aspartate) O-methyltransferase domain containing 1)
- Pcmtd2 (protein-L-isoaspartate (D-aspartate) O-methyltransferase domain containing 2)
